Organism: Homo sapiens
Source: Rat Genome Database disease ontology annotations
Evidence codes: EXP inferred from experiment; IAGP association of genotype and phenotype; ISS sequence or structural similarity

Genes annotated directly (1):
- AGPS (alkylglycerone phosphate synthase): EXP from CTD; IAGP from ClinVar; IAGP from OMIM; 8 more

Disease: rhizomelic chondrodysplasia punctata type 3
A rhizomelic chondrodysplasia punctata that has material basis in autosomal recessive inheritance of homozygous or compound heterozygous mutation in the AGPS gene on chromosome 2q31.2.
Identifier: DOID:0110853
Synonyms: AGPS deficiency; AGPS-RELATED CONDITION; alkyldihydroxyacetonephosphate synthase deficiency; alkylglycerone-phosphate synthase deficiency; RCDP3
Parent terms: is a rhizomelic chondrodysplasia punctata
